Module: TBA (M236)
Species: Homo sapiens
Database: Blood transcription modules (Li and others, 2014)

Genes (14):
- BET1 (Bet1 golgi vesicular membrane trafficking protein)
- CMTR2 (cap methyltransferase 2)
- CRNKL1 (crooked neck pre-mRNA splicing factor 1)
- DCAF1 (DDB1 and CUL4 associated factor 1)
- EXOSC3 (exosome component 3)
- GIMAP4 (GTPase, IMAP family member 4)
- GIMAP6 (GTPase, IMAP family member 6)
- GTF2E1 (general transcription factor IIE subunit 1)
- MTNAP1 (mitochondrial nucleoid associated protein 1)
- PAQR8 (progestin and adipoQ receptor family member 8)
- POLR1B (RNA polymerase I subunit B)
- UTP14C (UTP14C small subunit processome component)
- ZKSCAN4 (zinc finger with KRAB and SCAN domains 4)
- ZNF189 (zinc finger protein 189)
